# DECAVANADATE

Organism: Homo sapiens
Source: DGIdb

Targets (5):
- ITPR1 (inositol 1,4,5-trisphosphate receptor type 1): inhibitor; GuideToPharmacology
- ITPR2 (inositol 1,4,5-trisphosphate receptor type 2): inhibitor; GuideToPharmacology
- ITPR3 (inositol 1,4,5-trisphosphate receptor type 3): inhibitor; GuideToPharmacology
- P2RX7 (purinergic receptor P2X 7): inhibitor; GuideToPharmacology
- TRPM4 (transient receptor potential cation channel subfamily M member 4): activator; GuideToPharmacology
